C5ar2
Mus musculus, miEAA, miRTarBase mature

microRNAs (15):
- mmu-miR-706
- mmu-miR-466d-5p
- mmu-miR-10a-5p
- mmu-miR-339-5p
- mmu-miR-709
- mmu-miR-466i-5p
- mmu-miR-466k
- mmu-miR-363-5p
- mmu-miR-876-5p
- mmu-miR-292a-5p
- mmu-miR-466l-5p
- mmu-miR-1199-5p
- mmu-miR-290a-5p
- mmu-miR-298-5p
- mmu-miR-10b-5p
